# mitochondrial [4Fe-4S] assembly complex

Organism: Dictyostelium discoideum
Source: Gene Ontology annotations
Aspect: cellular component
Evidence codes: IEA electronic annotation

A protein complex capable of condensing two 2Fe-2S clusters into one 4Fe-4S center in mitochondria. In S. cerevisiae, it consists of Isa1 and Isa2. In humans it consists of ISCA1 and ISCA2. Additional proteins may be present.

Genes annotated directly (1):
- DDB_G0284809 (HesB/YadR/YfhF domain-containing protein): part of, IEA

Identifier: GO:0120510
Synonyms: ISA complex
Parent terms: is a mitochondrial protein-containing complex; is a iron-sulfur cluster assembly complex
